MAPK14
Homo sapiens, Enrichr library KEA 2015

Set type: substrates of a kinase
Resource: http://amp.pharm.mssm.edu/Enrichr

Genes (394):
ACLY, ADAM17, AFDN, AGAP2, AGPS, AHNAK, AKT1, AKT1S1, ANK1, ANLN, AP3D1, AR, ARHGAP12, ARHGAP33, ARHGEF12, ARID4B, ARRB1, ASPH, ATF2, ATN1, ATRX, AXIN1, BAD, BAG3, BAG6,
BAZ1B, BAZ2A, BCAS1, BCL2, BCL2L1, BCL2L11, BCL7C, BCL9, BCR, BIN1, BIRC5, BRD2, BRD4, BTG2, CALD1, CANX, CASP3, CASP8, CASP9, CBFA2T2, CCND2, CCND3, CCNE1, CCNK, CDC25B,
CDC25C, CDC27, CDC6, CDK4, CDKN1A, CDKN1B, CDKN1C, CDX2, CHAF1B, CHD3, CHD4, CHTF18, CLASP2, CLTC, CNOT3, COPA, CREB1, CRYAB, CSNK1E, CSNK2A1, CSTF2T, CTR9, CUX1, DAB2, DAGLA,
DAXX, DDIT3, DDX42, DDX5, DHX9, DLG4, DLGAP1, DLX5, DMTN, DOCK7, DYNC1LI1, E2F1, EEA1, EEF2K, EGFR, EIF2AK2, EIF2S1, EIF3B, EIF4EBP1, EIF4ENIF1, EIF5B, ELAVL1, ELK1, ELK3, EMSY,
EP400, EPB41L1, EPB41L2, EPRS1, EPS15, ERCC5, ESR1, ETS1, ETS2, ETV6, EVPL, EWSR1, EXO1, EZH2, F3, FANCD2, FEN1, FGFR1, FIP1L1, FKBP5, FLNA, FMN2, FNBP4, FOXM1, FOXO1,
FOXO3, FPR1, G3BP2, GABBR2, GAP43, GBF1, GIGYF2, GJA1, GLCCI1, GRB10, GRK2, GTF2F1, GTF2IRD1, GTF3C1, H1-5, H3-3B, H3C1, HBP1, HDLBP, HIVEP1, HNF4A, HNRNPD, HNRNPDL, HOMEZ, HSF1,
HSPA5, HSPB1, HSPB8, ID2, IDH3G, IER3, IFNAR2, IKBKB, ILF3, IRS1, IRS2, IWS1, JDP2, JPH1, JUN, JUNB, JUND, KCNB1, KDM2B, KDM5A, KHDRBS1, KHSRP, KIF11, KIF2A, KMT2A,
KRT8, LAD1, LAT, LBR, LCP2, LIMK1, LIPE, LMO7, MAFA, MAOA, MAP1A, MAP2, MAP4, MAPK14, MAPK4, MAPK8IP1, MAPKAPK2, MAPKAPK5, MATR3, MAX, MECP2, MED1, MEF2A, MEF2C, MGMT,
MITF, MKI67, MKNK1, MKNK2, MN1, MSH6, MTA1, MYB, MYBL2, MYC, MYCN, MYF6, MYL4, MZF1, NCAM1, NCF1, NCOA1, NCOA2, NCOA3, NCOR1, NEFH, NELFA, NEUROD1, NFATC1, NFATC4,
NFRKB, NOL3, NOLC1, NOTCH2, NOXA1, NR2F6, NR3C1, NR5A1, NUCLEOLIN, NUP98, OTUD7B, PAK1, PAK6, PALM, PAPOLG, PCDH7, PCIF1, PCLO, PDLIM4, PDX1, PEPD, PGRMC1, PHF12, PHF3, PIP4K2B,
PITPNM1, PKP4, PLA2G4A, PLCB1, PLXNA2, POLA1, POLR2A, PPARA, PPARG, PPARGC1A, PPFIA1, PPP1CB, PPP1R1A, PPP1R9A, PRDX6, PRKCB, PRKCE, PRP4K, PRRC2A, PSEN1, PSMD1, PTBP2, PTPN1, PTPN7, PXN,
RAB4A, RANBP2, RANGAP1, RARA, RARG, RB1, RBL1, RBL2, RBSN, RCAN1, RELA, RIMS1, RPA2, RPS27, RPS6KA1, RPS6KA4, RPS6KA5, RPS6KB1, RPS6KC1, RRBP1, RUNX1, RUNX2, S100A9, SAP30, SCAF11,
SCAF4, SCN8A, SENP6, SF1, SGK1, SHC1, SIAH2, SIN3A, SIPA1, SIRT1, SKIC2, SLC20A1, SLC4A10, SLC6A4, SLC9A1, SLCO4A1, SMAD3, SMAD9, SMARCA5, SMARCAD1, SMARCC1, SMTN, SNAP91, SNAPC4, SNTA1,
SNW1, SON, SOS1, SP7, SPAG9, SPEN, SPIB, SPTBN1, SQSTM1, SREBF1, SRRM1, SRRM2, SRSF2, SRSF5, SRSF7, STAT1, STAT3, STAT4, STK10, STMN1, STMN2, STUB1, STX7, STXBP1, TAB1,
TACC3, TAF2, TAF3, TAF6, TCEA1, TCF3, TCOF1, TERF2, TERF2IP, TH, THOC1, THOC2, THRAP3, TJP1, TJP2, TLE3, TLN2, TP53, TPX2, TRA2B, TRERF1, TSC1, TWIST1, UBA1, UBE2A,
UBQLN2, UBTF, UNC13B, UNG, USF1, USP19, VDAC1, WEE1, XBP1, XPA, YBX3, YLPM1, YWHAB, ZFP36, ZFPM1, ZMYND8, ZNF148, ZNF335, ZNHIT1
